Organism: Homo sapiens
Source: KEA3, STRING.bind library
Content: physical partners from STRING

Interacting proteins (29):
- BRAF (B-Raf proto-oncogene, serine/threonine kinase)
- SH3RF1 (SH3 domain containing ring finger 1)
- PATJ (PATJ crumbs cell polarity complex component)
- MAGI3 (membrane associated guanylate kinase, WW and PDZ domain containing 3)
- A1BG-AS1 (A1BG antisense RNA 1)
- NFKB1 (nuclear factor kappa B subunit 1)
- CYLD (CYLD lysine 63 deubiquitinase)
- MAP2K7 (mitogen-activated protein kinase kinase 7)
- SGK3 (serum/glucocorticoid regulated kinase family member 3)
- NF2 (NF2, moesin-ezrin-radixin like (MERLIN) tumor suppressor)
- MAPK8IP1 (mitogen-activated protein kinase 8 interacting protein 1)
- IGDCC3 (immunoglobulin superfamily DCC subclass member 3)
- MAPK8 (mitogen-activated protein kinase 8)
- MAPK8IP2 (mitogen-activated protein kinase 8 interacting protein 2)
- ARHGEF2 (Rho/Rac guanine nucleotide exchange factor 2)
- AKT1 (AKT serine/threonine kinase 1)
- PDPK1 (3-phosphoinositide dependent protein kinase 1)
- FYN (FYN proto-oncogene, Src family tyrosine kinase)
- CDC42 (cell division cycle 42)
- PDZD2 (PDZ domain containing 2)
- GRID2IP (Grid2 interacting protein)
- LRP8 (LDL receptor related protein 8)
- CASK (calcium/calmodulin dependent serine protein kinase)
- RELN (reelin)
- DAB1 (DAB adaptor protein 1)
- MAPK8IP3 (mitogen-activated protein kinase 8 interacting protein 3)
- DLG5 (discs large MAGUK scaffold protein 5)
- BIRC6 (baculoviral IAP repeat containing 6)
- LNX1 (ligand of numb-protein X 1)

Kinase: MAP3K11 (mitogen-activated protein kinase kinase kinase 11)
